Organism: Homo sapiens
Source: DSigDB
Evidence: ChEMBL activity

Targets (1):
- SSTR3 (somatostatin receptor 3)

Compound: ODT-8
